# Cdk8 (cyclin dependent kinase 8)

Organism: Mus musculus
Source: ChIP-Atlas target genes
Method: ChIP-seq peaks within 1 kb of the transcription start site, averaged over public experiments; at most 1,000 genes are listed

Genes ranked by mean peak score (1000):
Kmt2a, Snx12, Zfp523, Hspe1, Hspd1, Mkx, Crebzf, Zfp143, Asmt, Sspn, Phf7, Bap1, Lrp2, 1700008O03Rik, Rif1, Zfp37, Cnpy1, Zfyve1, Unk, Phf12, Slc39a14, Trp53bp1, Usp5, Cdca3, Acp6,
Fyco1, Dynlt2a2, Dynlt2a3, Upp1, Mymx, Scrib, Txnip, Tcte3, Eapp, H3c6, Gvin3, Mtf2, Sfi1, Calcoco1, Akap19, Dhx32, Ermardl2, Zyg11a, Nfyc, Ermardl1, 9430015G10Rik, Ermard, Fbxo15, Cep112, Ccdc194,
Lamp1, Polg2, Gtf3c6, H1f2, Nedd8, Gmpr2, Oga, Pibf1, Dis3, Nap1l4, H3c14, Zcrb1, Pphln1, Elobl, Cdk12, Htra2, Slc25a30, H3c15, H4c11, Stmn1, H2ac19, H2ac18, Ddx23, Hjurp, H4c14,
A730008H23Rik, Ifrd2, Erdr1x, Marchf7, Mmachc, Ccdc163, Rbm26, Tmcc1, Chmp4b, Mllt6, Trim80, Tjp2, Lpar1, Gspt1, Tex14, Rbpj, Atp5po, Plagl1, Dapk3, Faf1, Ap1g1, Cpsf4l, St3gal2, Fbxl3, Tbl1xr1,
Rbm39, Cd38, Rdm1, Alyref2, Ubr5, H1f3, Zscan22, Dffa, Thbs2, Poldip3, Pipox, Bod1, Nap1l5, Hmga1, Rps20, Set, H2bc21, H2ac21, H2ac20, H1f4, Rab1a, Fbxo48, Ddhd2, Vcpip1, Mbd3,
Nop14, Grk4, Sde2, Rptor, Urgcp, Gadd45g, Srek1, Gid8, Dido1, Mapk14, H2bc4, H2ac6, Slc35b4, Sulf1, Cltc, Txnl4b, Dhx38, Stk38, Amdhd2, Kat6a, H4c3, Sntb2, Med11, Adnp, Ppp4r3b,
Zscan10, Zcwpw2, Azi2, Pelp1, Rpl26, Upf3a, Phc1, Ints9, Hmbox1, Rraga, H2bc12, H2ac12, Lrrtm3, Snw1, Mtg1, Chmp6, Thrap3, Ctnnb1, Cluh, G2e3, Grcc10, Rbm14, Gm21992, H3c7, Tmem11,
Fkbp6, Tsn, Zbtb40, H2bc24, H2bc23, H2ac24, H2ac23, Ncln, Lrpap1, Hexim2, Inpp5f, Nt5c3, Rps19, Nat10, Pou2f1, Dnajb12, Capn15, Sec62, Limk2, Puf60, Mobp, Prdx1, Drc8, Gatb, Pigu,
Gm14393, Ccdc88a, Prcc, Myo10, Snx17, Eif2b4, Arl15, Sbk1, Ttc14, Marchf6, Micu2, Klf11, Cdkn2aip, Rgs12, Plcxd1, Zyg11b, Dynll2, Rmi1, Hnrnpk, H2bc18, Eif4a1, Ttc32, Zfp868, Crebl2, Lrp6,
Denr, Kbtbd7, Mob4, Phf13, Naa38, Cyb5d1, Erlin2, Foxf1, Josd2, Dars1, Spats1, Mrpl12, Gjc1, Terf2, Fubp3, Srsf7, Mrpl21, Ighmbp2, Nras, Epc1, Phf10, Lmnb1, Calm1, Ubxn4, Nmt1,
Nup153, Sgpl1, Usp32, Gpx1, Cst3, Cripto, Banp, Mapk4, Ercc6l2, Kansl3, Wbp4, Trap1, Elf1, Clpb, Zfhx3, Get4, Nudcd1, Eny2, H2bc6, Tia1, Timm13, Hsph1, Dync1i2, Polr2a, Raph1,
Hps5, Gtf2h1, Tssc4, Gid4, Eif4a3, Spg11, Nsfl1c, Cops8, Bcam, Ap2s1, Cdk5rap2, Fubp1, Dnajb4, Mrps7, Gga3, Pierce2, Ccpg1, Sf3b3, Cog4, H3c13, Irgm1, Tti2, Sema4b, Ankfy1, Vdac3,
Gmfb, Dhx33, Tas1r1, Nol9, Cul5, Itgb1, Gss, Peg3, Stxbp4, Cox11, Tob1, Rps23rg1, Rab33b, Dux, Zfyve19, Vegfc, Dnajc17, Pafah2, Cnot6, Tbx3, Opa1, Drg1, Ttc13, Arv1, Flywch1,
Kmt2c, Ube2n, Tmco1, Pnpla6, Mllt10, Nudt1, H3f3a, Eif4e2, Paip2, Wdr77, Atp5pb, Mios, Zfp62, Casc3, Secisbp2, Pprc1, Chd9, Ptprz1, Khdrbs1, Epn1, Supt4a, Rad23a, Coq9, Ciapin1, Lrrn4,
Abi2, Wnk1, Eif5, Otub1, Ube2d3, Exoc5, Ap5m1, Hspa4, Eif4b, Trim39, Kctd5, Birc5, 1110004F10Rik, Rps3a1, Ppp4r3a, Oasl1, H4c18, Thoc1, Akap10, Cfap20, Zzz3, Rpl5, Rfc4, B3gnt7, Trappc8,
Amotl2, Snx27, Mterf1a, Hnrnpab, Lsm14b, Cln5, Rhpn2, Ppp1r2, Lactb2, Rnf38, Mcm6, Map4k4, Glra1, Hnrnpf, Tdp2, Acot13, Zfp341, Ywhaq, Srd5a3, Srcap, Maz, Gatad2a, Ddx50, Uspl1, Tmem209,
Ssmem1, Otud4, Slc25a15, Aspscr1, Supt5, Rpl27, Pnkd, Tbcd, Slc35f2, Cct4, Ppp3cb, Commd1, Gtf2b, Topbp1, Psen1, Cep43, Snrpe, Pabpc1, Mrps23, Mms22l, Gcnt2, Pou5f1, Nol11, Akap1, Mme,
Iws1, Gabpb2, Mmaa, Ywhag, Rad23b, Tbc1d9, Exd2, Ccdc60, Zfp869, Ubb, Rexo2, Sephs1, Dennd6a, Ubxn1, Rnf7, Notch2, Golm2, B3galt4, N4bp2l2, Zfp24, Sugp1, Ndufs7, Mau2, Maml1, Rufy1,
Zscan25, Slc25a1, Wtap, Ints10, Smarca5, Morf4l1, Klhl24, Snx5, Ptpn14, Mgme1, Nutf2, Naxd, Tead1, Scamp5, Prdm15, Fitm2, Slc35f4, Mterf1b, Tomt, Lamtor1, Cibar1, Ywhae, Cenpu, Kras, Xtbd1,
Impdh2, Unc50, Klf3, Coa5, 4833439L19Rik, Slirp, Nrp, Alkbh1, Polk, Cert1, Suz12, Haspin, Spry4, Rnf149, Qrich1, Nucleolin, Gpatch8, Hmga1b, Cox20, Letmd1, Gtpbp2, Psmd3, Scd1, Pcif1, Hemk2,
Gsk3a, Tial1, Neurog1, Trmt2a, Slc12a2, Ranbp1, Frg1, Smim30, Marchf8, Timm50, Phb1, Insyn2b, Exosc6, Trmo, Ube2g1, Mob1a, Eps15, Fam204a, Gtf2f2, Ddx52, Rhbdd3, Nanog, Ewsr1, Ptk7, Inpp5k,
B230219D22Rik, Dhx9, Clptm1l, Ddx5, Cep95, Abcg1, Gjb3, Eftud2, Dnaaf19, Srsf2, Rpe, Nnt, Mfsd11, Socs2, Etfrf1, Dnai7, Svop, Rac1, Ddx42, Ccdc47, Blmh, Stx8, Cfap52, Xpc, Lsm3,
Trnau1ap, Fabp3, Trerf1, Tomm20, Smad7, H2ax, Btbd8, Scfd1, Abl2, Ubqln4, Tmem131l, Lamtor2, Cldn4, Sharpin, Maf1, Spp1, Rbm25, Gpr19, Rara, Nprl3, Hmgb2, Heatr6, Bax, Atp5mc2, Triml2,
Top3a, Smcr8, Hsp90ab1, Topors, Tzmp1, Rpia, Prdm6, Rbm33, Atg10, Tsnaxip1, Sympk, Ranbp10, Hmgn2, Foxa3, Micos10, Mettl8, Klf7, Dcaf17, Aamp, Tmem101, Hps3, Timm44, Clcn7, Scaf1, Nop58,
Aaas, Vps4b, Secisbp2l, Lmln, Cox18, Sptbn1, Irf2bpl, Mettl9, H4c8, Snapc2, Zfp1, Usp3, Homer3, Tasor, Rbm4b, Tbck, Fignl1, Aimp1, Srp19, Rab11fip1, Il33, Gadd45gip1, Dhps, Arl2bp, Zfp978,
Gtf2a2, Smpd3, Rybp, Ap3b2, Med6, Garre1, Ube2j2, Mtx1, Eci1, Sugp2, Ndufb5, Mrpl47, Chrac1, Armc6, Hbp1, Atp13a1, Med1, Hivep2, Atrn, Ulk2, Champ1, Vmn1r77, Sav1, Slbp, H4c12,
Rmp64, Insr, H4c17, Dgat1, Mysm1, Asxl1, Matr3, Gsr, Fnip1, Fblim1, Odad4, Tomm70a, Psmd7, Mrnip, Tmem214, Spred1, Rnpc3, Ctnna1, Cc2d1b, Piezo1, Cops3, Zfp518a, Tmem115, Susd6, Ramac,
Xpo6, Slc36a1, Herpud2, Patz1, Ddx20, Sptan1, Ppp1r12b, Ppia, Map3k4, Nnat, Mob1b, A430005L14Rik, Wwc2, Etaa1, Dpy19l4, Mycbp2, Gmppa, Brwd1, Wdr4, Agk, Exosc10, Zc3h15, Elovl6, Zdhhc21, Tsc22d1,
Vma12, Poldip2, Gpbp1, Rps29, Nudt13, Dsg2, Tut7, H1f5, Cyrib, Caprin1, Tmx3, Pde8a, Ep300, Zfp882, Bzw1, Slc15a4, Micu1, Gnpda1, Zbtb11, Nacc1, Gclm, Smg5, Rubcn, Eif3a, Drg2,
Tbc1d2, Taf5, Rbpms, Ppp2ca, Dus2, Ddx28, Zc3h6, Sema6a, Pet117, Kat14, Rps7, Cd63, Map2k2, Vps18, Armcx1, Ap2m1, Zfp637, Rps27l, Nup93, Zc3h10, Tmem94, Sez6, Sdc4, Pak2, Lsm6,
Zswim7, Ttc19, Cfl1, Prdm4, Fzd10, Chuk, Yipf2, Utp3, Timm29, Otud1, Itsn2, Tbrg1, Sugct, Mplkip, Ikzf5, Epg5, Acadsb, Ufl1, Mrps18c, Helq, Slc5a6, Seh1l, Rcn2, Qtman, Atraid,
Tgif2, Ost4, Washc4, Rps27a, Pcbp1, Mtmr3, Clhc1, Arl2, Vps33a, Taf1d, Myh10, Bkgd, Ggnbp2, Dhx8, Dcp1a, Atp9b, Zpbp, Srsf6, Il17rd, Gosr2, Eef1a1, Zfand6, Uevld, Tmtc3, Lsm14a,
Cep290, U2surp, Idh1, Hmgxb4, Ankrd40, Tcf25, Rpsa, Nfat5, Dcaf10, Lats2, Cct8, Ski, H3f3b, Sil1, Krr1, H3c2, Gtf2a1, Gsta4, Cnbp, Tcf12, Chek1, Cdh10, Sertad2, Pabir1, Dyrk1b,
Smarcal1, Epb41, Spg7, Rbm5, Rbm47, Psme3, Psmb2, Nup62, Klhl34, Il4i1b, Ifitm1, Atf5, Amt, Ciao3, Ubqln1, Pemt, Kmt5b, Fus, Apoe, Aip, Trim71, Ccdc90b, Cpsf1, Zfp866, Zfp292,
Mrps35, Frg2f1, Foxj3, Dmtn, Dcps, Ccdc126, Tgfbrap1, Tex30, Odc1, Kmt2d, Gfus, AI597479, Zfp317, Mrpl39, Rpgrip1l, Naca, Fto, Yeats2, Vgll3, Pax2, Cbl, Skic2, Nelfe, Zfp566, Setx,
Mtmr14, Mon2, Kansl1, Gorasp2, Dnajc11, Psmd5, Atf4, Smad4, Patj, Hells, Dis3l2, Uchl5, Stat3, Ro60, Hnrnpa2b1, Cast, Zfp638, Vmp1, Smim10l1, Ptrh2, Zdhhc17, Sh3glb1, Rpl32, Wwp1, Pbk,
Pole4, Hnrnpm, Ints15, Zranb2, Tmem17, Srsf10, Picalm, Lamb2, Fbxw11, Egln2, Akap11, Tmed10, Proser1, Nhlrc3, Vgll4, Urb2, Taf5l, Ctcf, Zfp672, Timmdc1, Timm21, Pbld2, Hnrnph3, Wdr53, Prkd3,
Pcolce2, H2ac25, Fbxo45, Fam227b, Ebi3, Dtwd1, Spry2, Brca2, Hpca, H4c9, Zfp655, Nudt15, Nup214, Mynn, Fam53c, Polr1b, Pdia3, Catsper2, Aff4, Rsbn1, Ppil4, Nvl, Klf2, Hif1a, Abcg2,
Med17, Tlk2, Parp6, Sumf1, Fra10ac1, Abcf2, Rc3h2, Rac3, Dhrs13, Cfap97, Agfg1, Polr1has, Polr1h, Actr3, Atg16l1, Bud13, Rfk, Rbm34, Prpf40a, Naa35, Dclre1b, Commd6, Atg5, Arl6ip6, Ap4b1,
Vars1, Snrpc, Dclk1, D17H6S56E-5, Zfp398, Wdr43, Taok1, Rock2, Mmadhc, Zmym6, Zdbf2, Wbp2, Ssbp2, Arl8b, Zranb3, Sec24a, Rpl18a, R3hdm1, Lamc1, Haus4, Cd164, Rb1cc1, Rnf125, Gtf2ird2, Cdc42bpb
